Organism: Homo sapiens
Source: Harmonizome dataset PFOCR Pathway Figure Associations 2023
Set type: pathway

Genes (12):
- CALM1 (calmodulin 1)
- CALM2 (calmodulin 2)
- CBL (Cbl proto-oncogene)
- ELK1 (ETS transcription factor ELK1)
- FYN (FYN proto-oncogene, Src family tyrosine kinase)
- GRB2 (growth factor receptor bound protein 2)
- GRP (gastrin releasing peptide)
- JUN (Jun proto-oncogene, AP-1 transcription factor subunit)
- LAT (linker for activation of T cells)
- NFATC2 (nuclear factor of activated T cells 2)
- NFATC3 (nuclear factor of activated T cells 3)
- RELA (RELA proto-oncogene, NF-kB subunit)

Gene set: PMC2907396__F3
Genome-Wide Expression Profiling Deciphers Host Responses Altered during Dengue Shock Syndrome and Reveals the Role of Innate Immunity in Severe Dengue (Pathway Figure Optical Character Recognition, )
Study: PMC2907396
Link: https://pfocr.wikipathways.org/figures/PMC2907396__F3.html
